# TG(20:2n6/18:3(6Z,9Z,12Z)/22:5(4Z,7Z,10Z,13Z,16Z))

Organism: Homo sapiens
Source: Harmonizome dataset HMDB Metabolites of Enzymes
Set type: metabolite
Association: protein-metabolite associations by manual literature curation
Measurement: association by literature curation

Genes (34):
- MOGAT1 (monoacylglycerol O-acyltransferase 1)
- PNLIPRP1 (pancreatic lipase related protein 1)
- CPT2 (carnitine palmitoyltransferase 2)
- CEL (carboxyl ester lipase)
- PNPLA3 (patatin like domain 3, 1-acylglycerol-3-phosphate O-acyltransferase)
- APOE (apolipoprotein E)
- LIPC (lipase C, hepatic type)
- MTTP (microsomal triglyceride transfer protein)
- MGLL (monoglyceride lipase)
- CD36 (CD36 molecule (CD36 blood group))
- MOGAT3 (monoacylglycerol O-acyltransferase 3)
- APOA5 (apolipoprotein A5)
- LIPF (lipase F, gastric type)
- CPT1A (carnitine palmitoyltransferase 1A)
- APOC3 (apolipoprotein C3)
- MOGAT2 (monoacylglycerol O-acyltransferase 2)
- SLC27A1 (solute carrier family 27 member 1)
- APOA1 (apolipoprotein A1)
- P4HB (prolyl 4-hydroxylase subunit beta)
- PNPLA4 (patatin like domain 4, phospholipase and triacylglycerol lipase)
- DGAT2 (diacylglycerol O-acyltransferase 2)
- PLB1 (phospholipase B1)
- CPT1B (carnitine palmitoyltransferase 1B)
- LIPE (lipase E, hormone sensitive type)
- CETP (cholesteryl ester transfer protein)
- LPL (lipoprotein lipase)
- PNLIP (pancreatic lipase)
- PNLIPRP2 (pancreatic lipase related protein 2 (gene/pseudogene))
- APOA4 (apolipoprotein A4)
- APOB (apolipoprotein B)
- DGAT1 (diacylglycerol O-acyltransferase 1)
- LIPA (lipase A, lysosomal acid type)
- LIPG (lipase G, endothelial type)
- CES1 (carboxylesterase 1)

Link: http://www.hmdb.ca/metabolites/HMDB53477
